Transcription factor: ZNF578 (zinc finger protein 578)
Species: Homo sapiens
Database: ChEA3, GTEx co-expression library
Content: the 300 genes whose expression follows the factor's most closely across GTEx samples

Co-expressed genes (300):
NECTIN3, LINC00452, ZNF677, TRAM2, SNAPC1, IGF2BP1, DCBLD2, JRKL, PIP5K1A, KIRREL1, C8orf48, IFT56, JMJD1C-AS1, PMS1, ZNF570, MORC2, ADAMTS6, S1PR2, TASOR2, ZNF829, TRMT5, TNPO1, SRGAP1, GPX8, YY2,
CALU, NAV2-AS5, RHBDD1, GAS6-DT, ZNF599, C18orf54, FSIP1, LINC01465, VGLL3, PRKD1, PCDHGB4, GLG1, IGF2BP2, HEATR1, CITED2, RAI14, HTR7P1, LATS2, VASN, WDR35, RCN1, CHML, PACRGL, FBN1, LINC01204,
LAMA1, LINC00703, DIS3, TMEM267, MSL3B, PCDHGA11, CDR2, GPATCH2, DESI2, PIBF1, EXT2, POLK, ZNF280C, ZNF311, MALINC1, ZNF567, NUP160, EXOSC9, KIAA1586, CHST14, TPR, VIRMA, TNFRSF10D, RASSF8, EDA2R,
ANKRD61, ZNF22-AS1, LINC02104, ASAP2, TMX3, P3H1, DYRK3, FKBP7, LINC00619, BBX, GTF2H1, SETX, SLC24A1, ASAP1, PCDH18, GXYLT1, TRIP12, OR7E12P, SBF2, FRMD6, BRIX1, ZNF518B, ULBP3, ZNF880, CEP135,
NUDCD1, ZNF32-AS2, FKBP10, ZNF573, WWC2-AS2, ULBP1, PXDN, LINC01960, NID2, ZSCAN23, ANKAR, DNAJC14, GPR176, PALM2AKAP2, ZNF572, IRS1, ZNF597, ZMYM4, BBS12, TMF1, IFT74, DCAF13, MIR199A2, ZNF19, IRAK1BP1,
SLC39A13, PJVK, UBAP2L, TAF1A, PRKDC, NUP98, ST7L, DNM3OS, DYNC2H1, CEP57L1, MEX3C, AHCTF1, IFT52, ZNF268, COL5A2, AKR1E2, PRR16, AK6, ZNF876P, IFT81, RBBP6, POLR3C, REST, PCOLCE, NT5E,
SMURF2, G2E3, CFAP97, DUBR, LNCTAM34A, PLAC1, ANKLE2, ZNF582, PEAK1, CAPRIN1, C4orf46, TTC28, ADAT1, PCDHGA7, ZNF354C, ZSCAN12, COL6A3, MKRN2, ARSJ, FAM53A, TPP2, PPIL4, SEC14L1P1, LINC01940, POGLUT2,
ZNF501, EMC1, TEX10, GPR135, ZNF300, RSPRY1, SNAI2, EVC, IPO5, SCAF8, ZNF239, TOE1, AXL, LEKR1, YLPM1, MED1, MYO9A, XPC, KPNB1, MDC1, LUADT1, RAD1, GANAB, C19orf44, RPL26L1,
TBCEL, ZNF665, CYTH3, CCNT1, HAUS6, WWC2, GUSBP5, LINC01117, CDC42EP3, RPGRIP1L, KLHL20, CFAP300, YBX1, ARL13B, HSF2BP, NBPF3, SUPT3H, IFT70A, THUMPD3, FAP, RNF139, KATNA1, PLEKHG4, FSTL1, GPR156,
SLC7A11-AS1, ALMS1, LINC01031, MME, PAPPA, ABL2, POT1, EIF2AK4, LAMC1, GEMIN6, ZNF528-AS1, KCNV2, MOK, STT3B, SPART-AS1, PROSER3, CDC27, ASXL1, EPG5, ZC3H14, PDCD11, DHX57, TAF1B, NRP1, FAT4,
LINC02915, STEAP1B, LINC01111, NME7, ADAM21, TXNRD3, GLT8D1, TBCCD1, STARD13-AS, FANCM, NKAPL, C10orf88, FOXD1, IL13RA2, OLFML3, C8orf88, PCDHB2, SHC1, UGGT2, CCBE1, UTP20, KIAA0586, GOPC, TPM4, FN1,
POLH, ZNF560, ENSA, PCNX4, RAD51D, ATP13A3, SUV39H2, TAF2, MSTO1, UBTD2, LINC02454, ZSCAN20, DIRC1, IGF2BP2-AS1, DSEL, CLMP, ANXA5, IKBIP, STK4-DT, RIC8A, LINC00548, ZNF891, HEG1, CDK15, DNAJC9-AS1
